GO term: septin cytoskeleton
Species: Bos taurus
Database: Gene Ontology annotations
Description: The part of the cytoskeleton (the internal framework of a cell) composed of septins and associated proteins. Includes septin cytoskeleton-associated complexes.
Identifier: GO:0032156
Parent terms: is a cytoskeleton
Child terms with annotated genes: septin ring (12); septin complex (13)
Aspect: cellular component
Evidence codes: IEA electronic annotation

Genes annotated directly (1):
- MAPK6 (mitogen-activated protein kinase 6): located in, IEA

Further genes annotated to more specific terms (13):
SEPTIN1, SEPTIN10, SEPTIN11, SEPTIN12, SEPTIN14, SEPTIN2, SEPTIN3, SEPTIN4, SEPTIN5, SEPTIN6, SEPTIN7, SEPTIN8, SEPTIN9
